Transcription factor: ZNF26 (zinc finger protein 26)
Species: Homo sapiens
Database: ChEA3 tissue library, brain
Content: genes co-expressed with the factor in samples of this tissue

Co-expressed genes (300):
HNRNPA1P54, CFAP251, HLA-DQA1, METTL21A, CHST12, RP11-402G3.6, RP11-467M13.3, CYP3A5, RP11-715G15.2, ADAMTSL3, RP11-159K7.1, MACC1, RP11-432M8.6, RP11-435O11.5, SHOX, SAG, USP8, OR5BD1P, PPM1N, KLRD1, GDPGP1, RPS29P24, RP1-197J16.1, SLC2A4, C2CD3,
MYLK3, NOPCHAP1, PGM5P2, CFTRP2, CTD-2062F14.2, PPARA, ATXN3, TRIM72, NABP1, CNOT4P1, GSTA6P, RP11-200A13.1, LRRC69, KIAA1328, PCDHB1, ZNG1C, FADS3, NPM1P40, ZC3H11D, OR7A18P, KYNU, IGHVIII-44, RP1-20N18.10, RP11-572P18.2, MS4A13,
TMEM212, RP11-248E9.1, SPINK9, ZNF688, PYDC2, RP13-977E11.1, FAM228B, RP11-507F16.1, PDGFA, KCNK6, SULT1B1, VN1R53P, CACNA1D, KRT89P, RP11-90K18.1, RP11-38O23.4, EFL1P2, SCIN, RPS6KA5, FRK, DUX4L21, FAM241A, RP11-189G24.2, SP100, RP11-222O23.1,
CA5A, MTND3P12, GBP1P1, CHCHD2P4, KCNJ15, MARVELD2, ADAM32, RPL36P20, IGLV3-12, RP11-323I14__A.1, RP11-321E2.12, CTD-2535P7.2, RP11-536C10.3, RP5-1087E8.2, OFD1P9Y, KCNJ2, UBTFL7, PRR20C, RP11-32A1.2, LMOD3, SLC4A1, MTATP6P21, RP11-244C20.2, RP11-344L13.1, NPAP1P4,
ZC3H8, RP11-556I14.3, SLC7A15P, TCAF2, RP5-994D16.11, RP1-188K17.2, PPP1R26P3, OR13C8, RPAP2, RP11-814M22.2, REXO1L1P, CTD-2593A12.3, RP11-56L13.4, MIPOL1, AC012497.2, RPEP5, TBC1D8B, RP11-438N5.4, AC000362.1, TFAP4, LL0XNC01-105G4.3, ARL2BPP8, ELL2P2, RPSAP48, AC022819.1,
IGHV3-16, BTBD7P1, FTH1P14, FSIP2, RP11-1072C15.7, RP11-80N2.2, DPPA4, OR9Q2, OR2T12, WDPCP, RBMY2GP, MSR1, KAT7, OR4S2, TMEM45A, PRR20A, PRR20B, PRR20D, PRR20E, RP11-113D19.9, AC010086.1, CEACAM18, PRAMEF30P, REXO1L6P, RP11-309H21.4,
AC010468.3, CCDC144A, CST12P, MTCO2P32, RP11-557C9.1, RPS6KA6, OR4H6P, OR6K5P, SCYL3, TRMT112P2, CTC-320C6.1, TEX13A, RP11-769N22.2, KRTAP25-1, LIPH, SPTLC1P2, IGHVII-74-1, AC007327.6, TOGARAM2, RP11-560O20.1, RP11-11N6.1, OR3A4P, RP11-80F22.8, RP11-15J23.1, RP11-629O1.4,
ZNHIT1, RP11-359P18.2, AC062016.2, OR10S1, RP4-593A12.1, REL, RP11-325M4.2, RP11-748H22.2, OR10J4, MS4A18, DUXAP11, CYSLTR1, ODF2L, OR2A15P, OR2AT4, RP11-471G13.5, TRIM38, RP11-56H7.2, MTATP6P29, ABC7-481722F1.1, MTCO2P1, RP11-494I9.1, KRTAP10-4, RP11-558F24.2, CHCHD4P2,
DEFB105A, CFLAR, RP11-191A15.1, RP11-191A15.2, RP11-95P2.4, OR2W4P, UBE2V1P10, RP11-1081K18.1, CIR1P3, MTND4P2, PGBD4, MTND3P9, IKZF3, OR4K13, RP1-127L4.10, NDUFB4P7, DEFB106A, PPP1R26P5, OR4C2P, ZNF646P1, RASEF, OR4C13, RP11-767C6.1, GSTA12P, SLC25A45,
RP11-344A7.1, AC007557.5, MTND2P20, OR4C16, STK3, POLR2J3, RP11-435I3.1, MTCO3P4, RP11-313E19.1, CDY19P, CYCSP26, OR52E1, OR9G2P, WTIP, KIR2DS5, RP11-170L9.1, OR5H2, MTCO1P35, AC087499.9, BPIFB6, PRRG3, RP11-151M7.1, RP11-747H7.1, OR7G2, RP11-12D5.4,
AC010967.1, DEFB127, NDUFB9P3, USP9YP32, USP9YP7, OR9I3P, OR4K15, OR6M3P, RBMY2YP, CCDC122, MED14P1, OR6K2, TRAV35, OR5F1, MTHFD2P1, OR11H5P, RP11-88L20.1, OR4A41P, RP11-424E7.5, KIR2DL2, RP11-696N14.3, OSBPL9P5, FOXP1, RP11-657G5.2, OR10D4P,
CFTRP3, OR5M9, AC123900.2, MTND5P3, RPL5P2, RP11-1281K21.10, RP11-578F21.13, GM2AP1, OR10U1P, RP11-496I2.7, RP11-745K9.2, DNASE1, OR5AP1P, RP11-149P14.1, CYP2C61P, RP11-359H3.4, PCNX2, CYP2A7P1, AF003529.2, OTX2P1, RP3-358H7.1, IGHV3OR16-15, OR52J1P, RP13-526J3.1, RP11-157B13.13
